GO term: positive regulation of cell differentiation
Species: Rattus norvegicus
Database: Gene Ontology annotations
Description: Any process that activates or increases the frequency, rate or extent of cell differentiation.
Identifier: GO:0045597
Synonyms: up regulation of cell differentiation; up-regulation of cell differentiation; upregulation of cell differentiation
Parent terms: is a regulation of cell differentiation; is a positive regulation of cellular process; is a positive regulation of developmental process
Regulates: positively regulates cell differentiation
Child terms with annotated genes: positive regulation of cell fate commitment (11); positive regulation of epithelial to mesenchymal transition (61); positive regulation of cell development (545); positive regulation of macrophage derived foam cell differentiation (21); positive regulation of epithelial cell differentiation (81); positive regulation of chondrocyte differentiation (23); positive regulation of fat cell differentiation (80); positive regulation of myeloid cell differentiation (134); positive regulation of myoblast differentiation (33); positive regulation of neuron differentiation (119); positive regulation of osteoblast differentiation (87); positive regulation of pigment cell differentiation (7); positive regulation of muscle cell differentiation (94); positive regulation of cardiac endothelial to mesenchymal transition (2); positive regulation of hematopoietic progenitor cell differentiation (6); positive regulation of endodermal cell differentiation (1); positive regulation of transdifferentiation (1); positive regulation of myofibroblast differentiation (4); positive regulation of cardiocyte differentiation (23); positive regulation of mesodermal cell differentiation (4); positive regulation of metanephric DCT cell differentiation (2); positive regulation of stem cell differentiation (26); positive regulation of skeletal muscle cell differentiation (9); positive regulation of tendon cell differentiation (3); positive regulation of vasculogenesis (12)
Aspect: biological process
Further genes annotated only to more specific terms: 982
Evidence codes: IBA biological aspect of ancestor; IDA direct assay; IEA electronic annotation; IEP expression pattern; IMP mutant phenotype; ISO sequence orthology; ISS sequence or structural similarity; TAS traceable author statement

Genes annotated directly (25):
- Neurod4 (neuronal differentiation 4): involved in, IMP PMID:15345241; IEA; ISO
- Ccne1 (cyclin E1): involved in, IDA PMID:15642789
- Bmp7 (bone morphogenetic protein 7): acts upstream of or within, ISO | involved in, IEA
- Clu (clusterin): involved in, IMP PMID:16411126
- Isl1 (ISL LIM homeobox 1): involved in, ISS; IEA; ISO
- Neurod1 (neuronal differentiation 1): involved in, ISS; ISO
- Neurog3 (neurogenin 3): involved in, IEP PMID:16514419
- Glp1r (glucagon-like peptide 1 receptor): involved in, IMP PMID:10580413
- Dlx2 (distal-less homeobox 2): involved in, ISS; ISO
- Ghr (growth hormone receptor): involved in, IEP PMID:12162495; TAS PMID:2722883
- Uts2 (urotensin 2): involved in, IDA PMID:18475149
- Ccn2 (cellular communication network factor 2): involved in, IBA; ISO
- Jak2 (Janus kinase 2): involved in, IMP PMID:16514419
- Bmp2 (bone morphogenetic protein 2): acts upstream of or within, ISO | involved in, IEA
- Sox2 (SRY-box transcription factor 2): involved in, IMP PMID:19161985
- Smad9 (SMAD family member 9): involved in, IDA PMID:16585960
- Pa2g4 (proliferation-associated 2G4): involved in, IDA PMID:16832058
- Btc (betacellulin): involved in, IMP PMID:18439098
- Ppp1r13l (protein phosphatase 1, regulatory subunit 13 like): involved in, IMP PMID:17872376; IBA
- Ccn1 (cellular communication network factor 1): acts upstream of or within, ISO | involved in, IBA
- Smad1 (SMAD family member 1): involved in, IDA PMID:17525996
- Pou4f2 (POU class 4 homeobox 2): acts upstream of or within, ISO | involved in, ISS; ISO
- Dlx1 (distal-less homeobox 1): involved in, ISS; ISO
- Mapk9 (mitogen-activated protein kinase 9): involved in, IMP PMID:16006144
- Slc6a6 (solute carrier family 6 member 6): acts upstream of, ISO

Genes annotated directly: involved in, IEA (24):
Pax6, LOC108350839, Hmgb1l3, Pla2g3, Gdpd5, Hmgb1, Gdf6, LOC134478941, Jag1, AABR07035218.1, Bcl6, Ntf3, Ntf4, LOC134485624, Ngf, Bdnf, Gdpd2, LOC134483981, Bmp6, Ager, Hmgb1l2, Bmpr2, Hmgb1l1, Hmgb1l5

Genes annotated directly: involved in, ISO (6):
Hsp90ab1, Serpinf2, Ptn, Insm1, Gsk3b, Ar

Genes annotated directly: acts upstream of or within, ISO (20):
- Junb (JunB proto-oncogene, AP-1 transcription factor subunit)
- Fgf2 (fibroblast growth factor 2)
- Map2k1 (mitogen activated protein kinase kinase 1)
- Nkx2-2 (NK2 homeobox 2)
- Sox17 (SRY-box transcription factor 17)
- Shh (sonic hedgehog signaling molecule)
- Hsf4 (heat shock transcription factor 4)
- Bmp4 (bone morphogenetic protein 4)
- Edn3 (endothelin 3)
- Smarca4 (SWI/SNF related BAF chromatin remodeling complex subunit ATPase 4)
- Nf2 (NF2, moesin-ezrin-radixin like (MERLIN) tumor suppressor)
- Wnt9a (Wnt family member 9A)
- Pax4 (paired box 4)
- Gdnf (glial cell derived neurotrophic factor)
- Men1 (menin 1)
- Apc (APC regulator of WNT signaling pathway)
- Cdx2 (caudal type homeo box 2)
- Srf (serum response factor)
- Socs3 (suppressor of cytokine signaling 3)
- Gata3 (GATA binding protein 3)

Genes annotated directly: involved in, IBA (4):
- Ccn3 (cellular communication network factor 3)
- Ccn4 (cellular communication network factor 4)
- Ccn5 (cellular communication network factor 5)
- Fgfr1 (Fibroblast growth factor receptor 1)
